InterPro Predicted Protein Domain Annotations
Organism: Homo sapiens
Source: Harmonizome
Protein domains predicted for gene products based on sequence similarity to known domain signatures

Scavenger mRNA decapping enzyme DcpS/DCS2: DCPS
TRP-interacting helix, InaF motif: INAFM1
Malate dehydrogenase, type 2: MDH1, MDH1B
Translation elongation factor Ts, conserved site: TSFM
SLP adapter and CSK-interacting membrane protein: SCIMP
ABC-type uncharacterised transport system: IFT52
Glycine N-acyltransferase: GLYAT, GLYATL1, GLYATL2, GLYATL3
UDP-glucose/GDP-mannose dehydrogenase, dimerisation: UGDH
Myristoylated alanine-rich C-kinase substrate MARCKS: MARCKS, MARCKSL1
Growth/differentiation factor 8: MSTN
Phosphotyrosyl phosphatase activator, PTPA: PTPA
Structure-specific endonuclease subunit Slx1: SLX1A
Aftiphilin, clathrin-binding box: AFTPH, CLBA1
Arsenical pump ATPase, ArsA/GET3: GET3
Centrosomal protein of 290kDa: CEP290
Ubiquinone biosynthesis protein Coq7: COQ7
Transmembrane protein 179: TMEM179
Mevalonate kinase: MVK
Gastrin-releasing peptide receptor: GRPR
Inhibin, beta B subunit: INHBB
Protein of unknown function DUF2052, coiled-coil: CCDC97
Cytotoxic T-lymphocyte antigen 4: CTLA4
Cytochrome b ascorbate-dependent protein 3: CYB561A3
Lipoxygenase, conserved site: ALOX12, ALOX12B, ALOX15, ALOX15B, ALOX5, ALOXE3
Lysosomal-associated transmembrane protein, 4A/5: LAPTM4A, LAPTM5
Myelin proteolipid protein PLP, conserved site: GPM6A, GPM6B, PLP1
DNA topoisomerase, type IIA, conserved site: TOP2A, TOP2B
Microtubule-associated tumour suppressor 1: MTUS1
Folate transporter 1: SLC19A1
Flavin monooxygenase (FMO) 2: FMO2
